# increased salivary gland tumor incidence

Organism: Mus musculus
Source: Mouse Genome Informatics, Mammalian Phenotype annotations of single-gene genotypes

greater than the expected number of neoplams in the salivary gland occurring in a specific population in a given time period

Genes whose perturbation gives this phenotype (3):
- Gpx7 (glutathione peroxidase 7): Gpx7<tm1Whle>/Gpx7<tm1Whle> PMID:23123197
- Mdm2 (MDM2 proto-oncogene): Mdm2<tm3.1Snj>/Mdm2<tm3.1Snj> PMID:22624716
- Per2 (period circadian clock 2): Per2<tm1Ccl>/Per2<tm1Ccl> PMID:12372299

Further genes annotated to more specific terms (1):
Gon4l

Identifier: MP:0010318
Synonyms: increased salivary gland tumour incidence
Parent terms: is a abnormal salivary gland morphology; is a increased mouth tumor incidence; is a increased gland tumor incidence; is a increased alimentary system tumor incidence
Child terms with annotated genes: increased salivary adenocarcinoma incidence (1)
